HP_ABNORMALITY_OF_VITAMIN_METABOLISM
Homo sapiens, MSigDB 2026.2.Hs, Human Phenotype Ontology

Abnormality of vitamin metabolism. An anomaly in the metabolism of a vitamin. [https://orcid.org/0000-0002-0736-9199]

Exact source: HP:0100508

Members (8):
AMN, CBLIF, COL7A1, CUBN, CYP7B1, MMP1, SAR1B, SLC46A1
